Phenotype: Bilateral polymicrogyria
Species: Homo sapiens
Database: Human Phenotype Ontology gene annotations
Description: Polymicrogyria that affects all or some of both cerebral hemispheres.
Identifier: HP:0025646
Parent terms: is a Polymicrogyria
Child terms with annotated genes: Bilateral perisylvian polymicrogyria (4)

Genes with this phenotype in their diseases (3):
- SIN3A (SIN3 transcription regulator family member A): chromosome 15q24 deletion syndrome (OMIM:613406, 1/11)
- ITGAV (integrin subunit alpha V): immune dysregulation, neurodevelopmental defects, and colitis (OMIM:621375, 1/2)
- FH (fumarate hydratase): Fumaric aciduria (ORPHA:24, occasional)

Further genes annotated to more specific terms (4):
ADGRG1 PI4KA SRPX2 TCP1
